Term: systemic primary carnitine deficiency disease
Species: Homo sapiens
Database: DISEASES (Jensen lab), knowledge channel; confidence from 1 to 5
Description: An amino acid metabolic disorder that involves defective proteins called carnitine transporters, which bring carnitine into cells and prevent its escape from the body preventing the body cannot utilize fats for energy.
Identifier: DOID:14365
Synonyms: carnitine transporter deficiency; carnitine transporter, plasma-membrane, deficiency of; Carnitine uptake defect; Carnitine Uptake Deficiency; CDSP; CUD
Parent terms: is a cardiomyopathy; is a muscular disease; is a Hyperammonemia; is a amino acid metabolic disorder

Genes annotated directly (1):
- SLC22A5 (solute carrier family 22 member 5): confidence 5, MedlinePlus
